GO term: calcium-mediated signaling
Species: Schizosaccharomyces pombe
Database: Gene Ontology annotations
Description: Any intracellular signal transduction in which the signal is passed on within the cell via calcium ions.
Identifier: GO:0019722
Synonyms: calcium ion signaling; calcium signaling; calcium signalling; calcium-mediated signalling
Parent terms: is a intracellular signaling cassette
Child terms with annotated genes: CAMKK-AMPK signaling cascade (3); calcineurin-mediated signaling (4)
Aspect: biological process
Evidence codes: IBA biological aspect of ancestor; IDA direct assay; IEA electronic annotation; IMP mutant phenotype; ISO sequence orthology

Genes annotated directly (6):
- bxi1 (BAX inhibitor family protein Bxi1): involved in, ISO
- lcb4 (sphinganine kinase): involved in, ISO
- ncs1 (calcium-binding protein): involved in, IDA PMID:14722091
- pkd2 (plasma membrane TRP-like calcium ion channel Pkd2): involved in, IMP PMID:15537393
- prz1 (calcineurin-responsive transcription factor Prz1): involved in, IDA PMID:12637524
- rcn1 (calcipressin): involved in, IEA; IBA

Further genes annotated to more specific terms (5):
ssp1, cnb1, amk2, ppb1, ssp2
